KAT7
Homo sapiens, miEAA, NPInter mature

microRNAs (4):
- hsa-miR-140-3p
- hsa-miR-299-3p
- hsa-miR-491-3p
- hsa-miR-106b-3p
